negative regulation of non-canonical NF-kappaB signal transduction
Canis lupus familiaris, Gene Ontology annotations

Any process that stops, prevents or reduces the frequency, rate or extent of non-canonical NF-kappaB signaling cascade.

Identifier: GO:1901223
Synonyms: down regulation of NIK/NF-kappaB cascade; down regulation of non-canonical NF-KB signaling; down regulation of noncanonical NF-kappaB signaling; down regulation of noncanonical nuclear factor kappaB (NF-kappaB) pathway; down-regulation of NIK/NF-kappaB cascade; down-regulation of non-canonical NF-KB signaling
Parent terms: is a regulation of non-canonical NF-kappaB signal transduction; is a negative regulation of intracellular signal transduction
Regulates: negatively regulates non-canonical NF-kappaB signal transduction
Aspect: biological process
Evidence codes: IBA biological aspect of ancestor; IEA electronic annotation

Genes annotated directly (4):
- LOC102157101 (NACHT, LRR and PYD domains-containing protein 12): involved in, IBA
- NLRP12 (NLR family pyrin domain containing 12): involved in, IBA; IEA
- NLRP3 (NLR family pyrin domain containing 3): involved in, IBA; IEA
- UACA (uveal autoantigen with coiled-coil domains and ankyrin repeats): involved in, IBA

Genes annotated directly: involved in, IEA (12):
- ADGRG3 (adhesion G protein-coupled receptor G3)
- BCL3 (BCL3 transcription coactivator)
- C1QTNF3 (C1q and TNF related 3)
- CYLD (CYLD lysine 63 deubiquitinase)
- FOXJ1 (forkhead box J1)
- IFI35 (interferon induced protein 35)
- MKRN2 (makorin ring finger protein 2)
- NFKBIA (NFKB inhibitor alpha)
- NLRC3 (NLR family CARD domain containing 3)
- NMI (N-myc and STAT interactor)
- RELA (RELA proto-oncogene, NF-kB subunit)
- SPI1 (Spi-1 proto-oncogene)
